Phenotype: abolished endocytosis during vegetative growth
Species: Schizosaccharomyces pombe
Database: PomBase single-locus phenotype annotations
Description: A cellular process phenotype observed in the vegetative growth phase of the life cycle in which endocytosis does not occur. A phenotype may affect endocytosis of all cargoes, or of specific cargo such as a particular protein.
Identifier: FYPO:0000421
Synonyms: abolished actin-mediated endocytosis during vegetative growth; absent endocytosis during vegetative growth; endocytosis abolished during vegetative growth
Parent terms: is a abnormal endocytosis during vegetative growth

Genes whose perturbation gives this phenotype (5):
- end4 (clathrin adaptor End4): end4delta (deletion, microscopy) PMID:21652630; end4delta (deletion, microscopy) PMID:17895368
- erg2 (C-8 sterol isomerase Erg2): erg2delta (deletion, microscopy) PMID:21832151
- eng2 (endo-1,3(4)-beta-glucanase): eng2delta (deletion, microscopy) PMID:25040903
- any1 (arrestin-related substrate adaptor Any1): any1-K263R (amino_acid_mutation, Not assayed or wild type, microscopy) PMID:24876389; any1-PFPY/4A (amino_acid_mutation, Not assayed or wild type, microscopy) PMID:24876389; any1-P116G117/WW (amino_acid_mutation, Not assayed or wild type, microscopy) PMID:24876389
- cat1 (plasma membrane arginine/lysine amino acid transmembrane transporter Cat1): cat1-a (amino_acid_mutation, Not assayed or wild type, microscopy) PMID:24876389
